Limb dystonia
Homo sapiens, Enrichr library Rare Diseases AutoRIF ARCHS4 Predictions

Set type: genes associated with a disease
Resource: https://amp.pharm.mssm.edu/geneshot/

Genes (200):
KCNH3 AGAP2 SULT4A1 PCDHGC5 DDN GDI1 AK5 PRKAR1B RAP1GAP SLC8A2 PTGDS KCNC1 KCNJ9 NAPB MAPRE3 KCNA2 ADAM11 DNM1 YWHAH KCNC3 IDS BRSK1 CHRM1 PACSIN1 OLFM1
NRXN2 PPP3R1 MAP3K10 GABBR1 TOLLIP SYT1 CDK5R2 CPLX2 SNCB CHD5 PPFIA4 SLC25A18 PPFIA3 DLGAP1 LYNX1 CAMK2A SLC12A5 HCN2 RAPGEF4 ARHGEF25 RPH3A SLC22A17 NCS1 CALM3 STX1A
ATP2B2 BSN SCAMP5 SCN2B TOM1L2 MTSS2 DNAJC6 PKD1 GABRD SPTAN1 SCN1B CTIF SNPH SPRYD3 AGAP3 KCNJ4 RUNDC3A KIAA0513 RP5-1187M17.10 ABCA2 SNAP91 NPTX1 PLEKHB1 DCTN1 FBXL16
YWHAG TMEM59L ACAP3 VAMP2 NDRG4 CABP1 MAPK8IP3 DIRAS2 CLSTN3 ASPNAT PI4KA FAM131B EPB41L1 B3GAT1 IQSEC3 VSNL1 SLC25A23 APLP1 ATP2B3 PC FAIM2 KCNS1 CAMK2B DOCK3 SYN2
SPTBN4 ATP1A3 MAPK8IP2 PRKCE UNC5A KLC2 PHYHIP DLG4 MAP1A SLC1A2 DIRAS1 SLC6A1 IQSEC2 ITPK1 KCNQ2 PRKCZ GRIN1 SYN1 RAB6B CCK PIP5K1C CNTNAP1 UNC13A GNAO1 JPH3
TMEM151B THRA CAMKK2 GAS7 GABARAPL1 TMEM151A DNAJB2 ADORA1 MCF2L KNDC1 IGSF8 ABR NCDN SEPTIN5 MAPK8IP1 KIF3C SNAP25 SYP SV2B PSD BCL2L2 CADM3 TUBB4A RIMS3 ANKRD24
STX1B ATP6V0A1 RASGRF1 CEND1 WBP2 GPRC5B ADGRB2 NPTXR FAM163B TPPP SLC6A7 NRGN KIF5A PHF24 PAQR6 CA11 HAPLN4 PPP2R2C SYNGR1 HPCA SEPTIN4 KCNT1 NDRG2 QDPR CHN1
PLEKHM2 PDZD4 RAB3A MTURN STXBP1 AIFM3 SLC17A7 CPNE6 OGDHL MBP FBXO2 CAMTA2 TEF SYT7 SLC6A17 PNMA8B CASKIN1 LMTK3 CLIP3 NGEF HPCAL4 CPLX1 LGI3 CAMK2N1 KIF1A
